epidermis development
Mus musculus, Gene Ontology annotations

The process whose specific outcome is the progression of the epidermis over time, from its formation to the mature structure. The epidermis is the outer epithelial layer of an animal, it may be a single layer that produces an extracellular material (e.g. the cuticle of arthropods) or a complex stratified squamous epithelium, as in the case of many vertebrate species.

Identifier: GO:0008544
Parent terms: is a tissue development; is a animal gross anatomical part developmental process
Child terms with annotated genes: epidermal cell differentiation (209); epidermis morphogenesis (46); skin epidermis development (151)
Aspect: biological process
Evidence codes: IBA biological aspect of ancestor; IDA direct assay; IEA electronic annotation; IGI genetic interaction; IMP mutant phenotype; ISO sequence orthology; ISS sequence or structural similarity; NAS non-traceable author statement; TAS traceable author statement

Genes annotated directly (62):
- Mansc4 (MANSC domain containing 4): involved in, IBA
- Aldh3a2 (aldehyde dehydrogenase family 3, subfamily A2): involved in, IEA; ISO
- Krt76 (keratin 76): acts upstream of or within, IMP PMID:24721909
- Krt10 (keratin 10): acts upstream of or within, IGI with Krt2 (occurs in pinna) PMID:24751727
- Sprr2d (small proline-rich protein 2D): involved in, NAS PMID:8325635
- Ppp3ca (protein phosphatase 3, catalytic subunit, alpha isoform): involved in, IMP PMID:19626032
- Pou3f1 (POU domain, class 3, transcription factor 1): acts upstream of or within, IGI with Pou2f3 (results in development of epidermis) PMID:9242494
- Ovol1 (ovo like zinc finger 1): acts upstream of or within, IGI with Ovol2 PMID:24735878; IMP PMID:9808631
- Hdac3 (histone deacetylase 3): involved in, IMP (occurs in epidermis cornified layer) PMID:32467224
- Cst6 (cystatin E/M): acts upstream of or within, IMP PMID:12393798; IMP PMID:12823437
- Plod1 (procollagen-lysine, 2-oxoglutarate 5-dioxygenase 1): involved in, IEA; ISO
- Insr (insulin receptor): acts upstream of or within, IMP (results in development of epidermis) PMID:23906066
- Ppard (peroxisome proliferator activator receptor delta): acts upstream of or within, TAS PMID:10866668 | involved in, IEA
- Cers3 (ceramide synthase 3): involved in, IMP PMID:22038835
- Tfdp1 (transcription factor Dp 1): acts upstream of or within, IMP (results in development of epidermis) PMID:15448153
- Pou3f2 (POU domain, class 3, transcription factor 2): acts upstream of or within, IMP (results in development of epidermis) PMID:8543156
- Sharpin (SHANK-associated RH domain interacting protein): acts upstream of or within, IMP PMID:7792947
- Ptch1 (patched 1): acts upstream of or within, IMP (results in development of epidermis basal layer) PMID:17631878
- Notch1 (notch 1): acts upstream of or within, IGI with Psen2 (results in development of pilosebaceous gland) PMID:15525534; IGI with Psen1 (results in development of pilosebaceous gland) PMID:15525534
- Foxn1 (forkhead box N1): acts upstream of or within, IMP PMID:22072979
- Egfr (epidermal growth factor receptor): acts upstream of or within, IMP (results in development of epidermis) PMID:7618084; IMP (results in development of eyelid) PMID:7618084
- Ift88 (intraflagellar transport 88): acts upstream of or within, IMP (results in development of epidermis) PMID:21703454
- Krt2 (keratin 2): acts upstream of or within, IMP (occurs in keratinocyte; occurs in pinna) PMID:24751727; IMP (occurs in keratinocyte; occurs in epidermis suprabasal layer) PMID:24751727
- Atp2c1 (ATPase, Ca++-sequestering): involved in, ISS; IEA; ISO
- Ncor2 (nuclear receptor co-repressor 2): involved in, IGI with Ncor1 PMID:32467224
- Grhl1 (grainyhead like transcription factor 1): involved in, IDA PMID:18288204; IMP PMID:21081122
- Cdkn1a (cyclin dependent kinase inhibitor 1A): acts upstream of or within, IGI with Cdkn2a PMID:11551927
- Spint1 (serine protease inhibitor, Kunitz type 1): involved in, IBA
- Tgm3 (transglutaminase 3, E polypeptide): involved in, TAS PMID:15740639
- Ovol2 (ovo like zinc finger 2): acts upstream of or within, IGI with Ovol1 PMID:24735878
- Ybx1 (Y box protein 1): involved in, IMP PMID:29712925
- Kif3a (kinesin family member 3A): acts upstream of or within, IMP (results in development of epidermis) PMID:21703454
- Sprr2f (small proline-rich protein 2F): involved in, NAS PMID:8325635
- Ift172 (intraflagellar transport 172): acts upstream of or within, IMP (results in development of epidermis) PMID:21703454
- Svep1 (sushi, von Willebrand factor type A, EGF and pentraxin domain containing 1): acts upstream of or within, IMP PMID:27892606; ISO PMID:27892606 | involved in, IBA; IEA
- Ntf3 (neurotrophin 3): acts upstream of or within, IMP PMID:9736028
- Ptch2 (patched 2): acts upstream of or within, IMP PMID:16914743
- Sprr2i (small proline-rich protein 2I): involved in, NAS PMID:8325635
- Grhl2 (grainyhead like transcription factor 2): involved in, IMP PMID:21081122
- Satb1 (special AT-rich sequence binding protein 1): acts upstream of or within, IMP PMID:21930775
- Sprr2k (small proline-rich protein 2K): involved in, NAS PMID:8325635
- Sprr2h (small proline-rich protein 2H): involved in, NAS PMID:8325635
- Grhl3 (grainyhead like transcription factor 3): acts upstream of or within, IMP (results in development of skin) PMID:15831758 | involved in, IMP PMID:16949565; IMP PMID:21081122
- Flg (filaggrin): acts upstream of or within, IMP PMID:24084074; IMP (results in development of tail skin) PMID:4557539
- Cdkn2a (cyclin dependent kinase inhibitor 2A): acts upstream of or within, IGI with Cdkn1a PMID:11551927; IMP PMID:11551927
- Fgf10 (fibroblast growth factor 10): acts upstream of or within, IMP (results in development of epidermis) PMID:10984614
- Klf4 (Kruppel-like transcription factor 4 (gut)): involved in, IMP PMID:32467224
- Krtdap (keratinocyte differentiation associated protein): involved in, IBA; ISO
- Kprp (keratinocyte expressed, proline-rich): acts upstream of or within, IMP PMID:30905808
- Sprr2e (small proline-rich protein 2E): involved in, NAS PMID:8325635
- Pou2f3 (POU domain, class 2, transcription factor 3): acts upstream of or within, IGI with Pou3f1 (results in development of epidermis) PMID:9242494 | involved in, ISO; IEA
- Zmpste24 (zinc metallopeptidase, STE24): acts upstream of or within, IMP PMID:11923874
- Sprr2b (small proline-rich protein 2B): involved in, NAS PMID:8325635
- Scel (sciellin): involved in, IDA PMID:11112355; IBA; IEA
- Ift74 (intraflagellar transport 74): acts upstream of or within, IMP (results in development of epidermis) PMID:21703454
- Zfp750 (zinc finger protein 750): involved in, ISS; IBA; IEA; ISO
- Gab1 (growth factor receptor bound protein 2-associated protein 1): acts upstream of or within, IMP (results in development of eyelid) PMID:10779359; IMP (results in development of epidermis granular layer) PMID:10779359
- Ppara (peroxisome proliferator activated receptor alpha): acts upstream of or within, IMP (results in development of epidermis) PMID:12485431 | involved in, IEA
- Trp63 (transformation related protein 63): acts upstream of or within, IMP (results in development of epidermis) PMID:10227293; IMP (results in development of epidermis) PMID:22274697; IMP (results in development of epidermis) PMID:16601749
- Igf1r (insulin-like growth factor I receptor): acts upstream of or within, IMP (results in development of epidermis) PMID:23906066
- Ntf5 (neurotrophin 5): acts upstream of or within, IMP PMID:9973328
- Ncor1 (nuclear receptor co-repressor 1): involved in, IGI with Ncor2 PMID:32467224

Genes annotated directly: involved in, IEA (19):
2210017I01Rik, Acer1, Agpat2, Edar, Lce1a1, Lce1a2, Lce1b, Lce1g, Lce1h, Lce1i, Lce1j, Lce1k, Lce1m, Lce3a, Lce3b, Lce3c, Lce3d, Lce3e, Lce3f

Shown not to apply (1):
Aloxe3

Further genes annotated to more specific terms (282):
Abca12, Acvr1b, Alg10, Alox12, Alox12b, Aloxe3, Alx4, Ankrd24, Anxa1, Ap3b1, Apc, Apcdd1, Asah1, Atoh1, Atp2b2, Atp7a, Bcl11b, Bcl2, Bcr, Casp14, Casp3, Cd109, Cdh1, Cdh23, Cdh3,
Cdsn, Celsr1, Cfap100, Cldn1, Cldn13, Cldn4, Clic4, Clic5, Clic6, Clrn1, Clrn2, Col6a1, Csta1, Csta2, Csta3, Cstdc4, Cstdc5, Cstdc6, Ctnnb1, Ctsl, Cux1, Cyp26b1, Cysrt1, Dbi, Dicer1,
Dkk1, Dll1, Dlx3, Dmkn, Dnase1l2, Dsc1, Dsg1a, Dsg1b, Dsg1c, Dsg4, Dsp, Eda, Edaradd, Elmod3, Elovl1, Epha2, Ercc2, Ercc3, Evpl, Exph5, Ext1, Fa2h, Fam3c, Fgf7, Fgfr1,
Fgfr2, Flg2, Flnb, Fosl2, Foxe1, Foxi3, Foxq1, Fst, Fuz, Fzd3, Fzd6, Gabra5, Gabrb2, Gabrb3, Gak, Gata6, Gba1, Gfi1, Gli1, Gli2, Gm5478, Gnas, Gorab, Gprc5d, Grxcr1,
Grxcr2, Gsdma3, Hdac1, Hdac2, Hes1, Hoxc13, Hrnr, Ift22, Ift27, Igfbp5, Il17a, Il18, Il1a, Inhba, Intu, Irf6, Ivl, Jag1, Jag2, Kcnma1, Kcnq1, Kdf1, Klk14, Krt1, Krt14,
Krt16, Krt17, Krt25, Krt27, Krt28, Krt4, Krt5, Krt6a, Krt6b, Krt7, Krt71, Krt72, Krt73, Krt75, Krt77, Krt78, Krt79, Krt80, Krt81, Krt82, Krt83, Krt84, Krt85, Krt86, Krt87,
Krt90, Krtap21-1, Krtap6-2, Krtap6-3, Krtap6-5, Lama5, Lamc1, Lats1, Lats2, Ldb1, Ldb2, Lgr4, Lgr5, Lhfpl5, Lhx2, Loricrin, Lrp4, Lsr, Madcam1, Mafb, Map2k1, Mcoln3, Med1, Met, Minar2,
Mir450b, Mir96, Myo3a, Myo3b, Myo5a, Myo6, Myo7a, Naglu, Nf1, Nfkbiz, Ngfr, Nherf1, Nom1, Nsdhl, Nsun2, Opn3, Ovol3, Pafah1b1, Palld, Pax6, Pcdh15, Pdgfa, Pdzd7, Pias4, Pikfyve,
Pla2g10, Plec, Plod3, Pls1, Pnpla1, Pou4f3, Psap, Psen2, Ptgs1, Ptgs2, Ptprq, Pum2, Rac1, Rbpj, Rela, Rest, Rhbdf2, Ripor2, Runx1, Runx3, Sav1, Scrib, Sec24b, Sfn, Shh,
Slc39a2, Slc39a7, Slc44a4, Slc4a7, Slitrk6, Smarca4, Smo, Snai1, Sod1, Sos1, Sostdc1, Sox18, Sox21, Sox9, Spink5, Sprr1a, Sprr1b, Srf, St14, Stard7, Stfa1, Stfa2, Stfa2l1, Stfa3, Stk4,
Stmn1, Strc, Tecta, Tfap2a, Tfap2c, Tgfb2, Tgm1, Tmc1, Tmem132e, Tmem79, Tmprss11f, Tmprss13, Tnfrsf19, Tomt, Tprn, Triobp, Trpc4ap, Trps1, Tsg101, Txnip, Ubn1, Ugcg, Ush1c, Ush2a, Vangl2,
Wdpcp, Whrn, Wnt10a, Wnt16, Wnt5a, Yap1, Zdhhc21
